GO term: phosphatidylinositol kinase activity
Species: Homo sapiens
Database: Gene Ontology annotations
Description: Catalysis of the reaction: ATP + a phosphatidylinositol = ADP + a phosphatidylinositol phosphate.
Identifier: GO:0052742
Synonyms: 1-phosphatidylinositol kinase activity
Parent terms: is a lipid kinase activity; is a phosphotransferase activity, alcohol group as acceptor
Child terms with annotated genes: 1-phosphatidylinositol-3-phosphate 5-kinase activity (3); 1-phosphatidylinositol 4-kinase activity (4); 1-phosphatidylinositol-3-kinase activity (10); 1-phosphatidylinositol-4-phosphate 5-kinase activity (9); 1-phosphatidylinositol-5-phosphate 4-kinase activity (3); 1-phosphatidylinositol-4-phosphate 3-kinase activity (7); 1-phosphatidylinositol-4,5-bisphosphate 3-kinase activity (7); 1-phosphatidylinositol-5-kinase activity (3)
Aspect: molecular function
Evidence codes: IDA direct assay; IEA electronic annotation; ISS sequence or structural similarity; NAS non-traceable author statement; TAS traceable author statement

Genes annotated directly (6):
- PIK3C2G (phosphatidylinositol-4-phosphate 3-kinase catalytic subunit type 2 gamma): enables, NAS PMID:9878262
- PIK3C3 (phosphatidylinositol 3-kinase catalytic subunit type 3): enables, IDA PMID:7628435
- PIK3R1 (phosphoinositide-3-kinase regulatory subunit 1): enables, ISS
- PIP5K1A (phosphatidylinositol-4-phosphate 5-kinase type 1 alpha): enables, TAS; IEA
- PIP5K1B (phosphatidylinositol-4-phosphate 5-kinase type 1 beta): enables, TAS; IEA
- PIP5K1C (phosphatidylinositol-4-phosphate 5-kinase type 1 gamma): enables, TAS; IEA

Genes annotated directly: enables, IEA (6):
PIKFYVE, PIP4K2A, PIP4K2B, PIP4K2C, PIP5KL1, PIPSL

Complexes and other annotated entities (1):
- ATG13-ATG14-BECN1-PIK3C3-PIK3R4-RB1CC1, autophagy initiation complex: enables, NAS PMID:40442316

Further genes annotated to more specific terms (14):
- PIK3C2A (phosphatidylinositol-4-phosphate 3-kinase catalytic subunit type 2 alpha)
- PIK3R6 (phosphoinositide-3-kinase regulatory subunit 6)
- PIK3R3 (phosphoinositide-3-kinase regulatory subunit 3)
- PI4K2A (phosphatidylinositol 4-kinase type 2 alpha)
- PI4KA (phosphatidylinositol 4-kinase alpha)
- PIK3CD (phosphatidylinositol-4,5-bisphosphate 3-kinase catalytic subunit delta)
- PIK3CA (phosphatidylinositol-4,5-bisphosphate 3-kinase catalytic subunit alpha)
- PI4K2B (phosphatidylinositol 4-kinase type 2 beta)
- ATM (ATM serine/threonine kinase)
- PIK3CG (phosphatidylinositol-4,5-bisphosphate 3-kinase catalytic subunit gamma)
- PI4KB (phosphatidylinositol 4-kinase beta)
- PIK3CB (phosphatidylinositol-4,5-bisphosphate 3-kinase catalytic subunit beta)
- IPMK (inositol polyphosphate multikinase)
- PIK3C2B (phosphatidylinositol-4-phosphate 3-kinase catalytic subunit type 2 beta)
